Organism: Homo sapiens
Source: Enrichr library Rare Diseases GeneRIF ARCHS4 Predictions
Set type: genes associated with a disease
Resource: https://www.ncbi.nlm.nih.gov/gene/about-generif

Genes (200):
ABCA2 ABR ADAM11 ADCY1 ADGRB2 ADORA1 AGAP2 AK5 APBB1 APLP1 ARF3 ARHGEF25 ASPNAT ATP1A3 ATP2B2 ATP2B3 ATP6V0A1 ATP9A B3GAT1 B4GAT1 BCL2L2 BRSK1 BSN CA11 CABP1
CADM3 CALM1 CALM3 CAMK2A CAMK2B CAMK2N1 CAMKK2 CASKIN1 CCK CDK5R2 CEND1 CHD5 CHN1 CHRM1 CLIP3 CLSTN3 CNTNAP1 CPLX1 CPLX2 CPNE6 DCTN1 DIRAS1 DIRAS2 DLG4 DLGAP1
DNAJB2 DNAJC5 DNAJC6 DNM1 DOCK3 DYNLL2 ENO2 EPB41L1 FAIM2 FAM131B FAM163B FAM168A FBXL16 FBXO41 GABBR1 GABRA1 GABRD GAS7 GDI1 GNAO1 GNB1 GPRC5B GRIN1 GRIN2A HAPLN4
HCN2 HPCA HPCAL4 IDS IGSF8 IQSEC2 IQSEC3 ITPK1 JPH3 KCNA1 KCNA2 KCNC1 KCNC3 KCNH3 KCNJ4 KCNJ9 KCNS1 KCNT1 KCTD2 KIAA0513 KIF1A KIF3C KIF5A KLC2 KNDC1
LGI3 LMTK3 LYNX1 MAP1A MAP3K10 MAPK8IP1 MAPK8IP2 MAPRE3 MTURN MYO5A NAPB NCDN NCS1 NDFIP1 NDRG2 NDRG4 NGEF NPTX1 NPTXR NRGN NRXN2 OLFM1 PACSIN1 PAQR6 PCDHGC5
PDZD4 PHF24 PHYHIP PI4KA PIP5K1C PLEKHB1 PNMA8B PPFIA3 PPFIA4 PPP2R2C PPP2R5B PPP3R1 PREPL PRKAR1B PRKCZ PSD RAB3A RAB6B RAP1GAP RASGRF1 RIMS3 RP5-1187M17.10 RPH3A RTN3 RUNDC3A
SCAMP5 SCN2B SEPTIN4 SEPTIN5 SIRPA SLC12A5 SLC17A7 SLC1A2 SLC22A17 SLC25A23 SLC6A1 SLC6A17 SLC6A7 SLC8A2 SNAP25 SNAP91 SNCB SNPH SPRYD3 SPTAN1 SPTBN4 STMN3 STX1A STX1B STXBP1
SULT4A1 SV2A SV2B SYN1 SYN2 SYNGR1 SYNPR SYP SYT1 TEF THRA TMEM130 TMEM151B TMEM59L TMOD2 TOLLIP TPPP TUBB4A UNC13A UNC5A VAMP2 VSNL1 WBP2 YWHAG YWHAH

Gene set: Menkes disease
